microRNA set: negative regulation of endocardial cushion to mesenchymal transition (GO:0140050)
Species: Mus musculus
Database: miEAA, GO Annotations mature

microRNAs (1):
mmu-miR-23a-3p
